Organism: Homo sapiens
Source: miEAA, NPInter mature

microRNAs (25):
hsa-miR-154-3p, hsa-miR-296-3p, hsa-miR-30a-3p, hsa-miR-30d-3p, hsa-miR-30e-3p, hsa-miR-3163, hsa-miR-331-3p, hsa-miR-410-3p, hsa-miR-4263, hsa-miR-4267, hsa-miR-495-3p, hsa-miR-513a-3p, hsa-miR-548a-5p, hsa-miR-548b-3p, hsa-miR-548c-3p, hsa-miR-548d-3p, hsa-miR-548h-5p, hsa-miR-548i, hsa-miR-548j-5p, hsa-miR-548k, hsa-miR-548l, hsa-miR-548n, hsa-miR-548w, hsa-miR-554, hsa-miR-559

microRNA set: EIF2AK3
